Organism: Homo sapiens
Source: miEAA, GO Annotations indirect mature

microRNAs (30):
hsa-miR-1264, hsa-miR-128-3p, hsa-miR-148b-3p, hsa-miR-196a-5p, hsa-miR-222-5p, hsa-miR-330-5p, hsa-miR-335-5p, hsa-miR-342-3p, hsa-miR-3646, hsa-miR-3662, hsa-miR-3977, hsa-miR-4428, hsa-miR-4474-3p, hsa-miR-4668-5p, hsa-miR-4698, hsa-miR-4747-5p, hsa-miR-4785, hsa-miR-493-3p, hsa-miR-5196-5p, hsa-miR-544a, hsa-miR-6071, hsa-miR-615-3p, hsa-miR-627-5p, hsa-miR-644a, hsa-miR-6738-3p,
hsa-miR-6828-3p, hsa-miR-8081, hsa-miR-892c-5p, hsa-miR-937-5p, hsa-miR-9500

microRNA set: positive regulation of type B pancreatic cell development (GO:2000078)
